Set: female meiosis II (GO:0007147)
Species: Drosophila melanogaster
Database: FlyEnrichr library GO Biological Process GeneRIF Predicted zscore
Set type: genes predicted for the term from their co-expression with genes already linked to it

Genes (13):
asl, BubR1, Caf1-55, Cap-D2, Chro, CoRest, feo, Klp61F, Klp67A, pav, polo, Prp40, Uba2
